GO term: L-iduronidase activity
Species: Mus musculus
Database: Gene Ontology annotations
Description: Catalysis of the hydrolysis of alpha-L-iduronosidic linkages in dermatan sulfate. Can also hydrolyze alpha-L-iduronosidic linkages in heparan sulfate.
Identifier: GO:0003940
Parent terms: is a hydrolase activity, hydrolyzing O-glycosyl compounds
Aspect: molecular function
Evidence codes: IBA biological aspect of ancestor; IDA direct assay; IEA electronic annotation; IMP mutant phenotype; ISO sequence orthology; ISS sequence or structural similarity

Genes annotated directly (1):
- Idua (iduronidase, alpha-L): enables, IMP (part of heparan sulfate proteoglycan catabolic process) PMID:15979918; IDA PMID:16979922; IDA PMID:19751987; IMP PMID:19751987; 8 more
